Phenotype: Abnormality of the immune system
Species: Homo sapiens
Database: Human Phenotype Ontology gene annotations
Description: An abnormality of the immune system.
Identifier: HP:0002715
Synonyms: Immunological abnormality
Parent terms: is a Phenotypic abnormality
Child terms with annotated genes: Abnormality of immune system physiology (1932); Abnormal immune system morphology (694); Abnormality of the lymphatic system (822)
Further genes annotated only to more specific terms: 2198

Genes with this phenotype in their diseases (44):
- ATM (ATM serine/threonine kinase): Ataxia-telangiectasia (ORPHA:100, very frequent)
- BLM (BLM RecQ like helicase): Bloom syndrome (ORPHA:125, very frequent)
- BTD (biotinidase): Biotinidase deficiency (ORPHA:79241, frequent)
- CASZ1 (castor zinc finger 1): 1p36 deletion syndrome (ORPHA:1606, occasional)
- CEP126 (centrosomal protein 126): Monomelic amyotrophy (ORPHA:65684, occasional)
- CIB1 (calcium and integrin binding 1): Inherited epidermodysplasia verruciformis (ORPHA:302, very frequent)
- CLEC7A (C-type lectin domain containing 7A): Chronic mucocutaneous candidiasis (ORPHA:1334, very frequent)
- CPLANE1 (ciliogenesis and planar polarity effector complex subunit 1): Monomelic amyotrophy (ORPHA:65684, occasional)
- CPLX1 (complexin 1): Wolf-Hirschhorn syndrome (ORPHA:280, occasional)
- CTBP1 (C-terminal binding protein 1): Wolf-Hirschhorn syndrome (ORPHA:280, occasional)
- GABRD (gamma-aminobutyric acid type A receptor subunit delta): 1p36 deletion syndrome (ORPHA:1606, occasional)
- HSPG2 (heparan sulfate proteoglycan 2): 1p36 deletion syndrome (ORPHA:1606, occasional)
- IL17F (interleukin 17F): Chronic mucocutaneous candidiasis (ORPHA:1334, very frequent)
- IL17RA (interleukin 17 receptor A): Chronic mucocutaneous candidiasis (ORPHA:1334, very frequent)
- IL17RC (interleukin 17 receptor C): Chronic mucocutaneous candidiasis (ORPHA:1334, very frequent)
- IL7 (interleukin 7): Inherited epidermodysplasia verruciformis (ORPHA:302, very frequent)
- KCNAB2 (potassium voltage-gated channel subfamily A regulatory beta subunit 2): 1p36 deletion syndrome (ORPHA:1606, occasional)
- LETM1 (leucine zipper and EF-hand containing transmembrane protein 1): Wolf-Hirschhorn syndrome (ORPHA:280, occasional)
- LUZP1 (leucine zipper protein 1): 1p36 deletion syndrome (ORPHA:1606, occasional)
- MMP23B (matrix metallopeptidase 23B): 1p36 deletion syndrome (ORPHA:1606, occasional)
- MPO (myeloperoxidase): myeloperoxidase deficiency (OMIM:254600)
- MPZ (myelin protein zero): Charcot-Marie-Tooth disease (OMIM:180800)
- NELFA (negative elongation factor complex member A): Wolf-Hirschhorn syndrome (ORPHA:280, occasional)
- NSD2 (nuclear receptor binding SET domain protein 2): Wolf-Hirschhorn syndrome (ORPHA:280, occasional)
- NTRK1 (neurotrophic receptor tyrosine kinase 1): hereditary sensory and autonomic neuropathy type 4 (OMIM:256800)
- PDPN (podoplanin): 1p36 deletion syndrome (ORPHA:1606, occasional)
- PEPD (peptidase D): Prolidase deficiency (ORPHA:742, very frequent)
- PIGG (phosphatidylinositol glycan anchor biosynthesis class G (EMM blood group)): Wolf-Hirschhorn syndrome (ORPHA:280, occasional)
- PIK3R1 (phosphoinositide-3-kinase regulatory subunit 1): SHORT syndrome (OMIM:269880)
- PMP22 (peripheral myelin protein 22): Charcot-Marie-Tooth disease (OMIM:180800)
- PRDM16 (PR/SET domain 16): 1p36 deletion syndrome (ORPHA:1606, occasional)
- PRKCZ (protein kinase C zeta): 1p36 deletion syndrome (ORPHA:1606, occasional)
- RAI1 (retinoic acid induced 1): Smith-Magenis syndrome (OMIM:182290, frequent)
- RANBP2 (RAN binding protein 2): familial acute necrotizing encephalopathy (OMIM:608033)
- RERE (arginine-glutamic acid dipeptide repeats): 1p36 deletion syndrome (ORPHA:1606, occasional)
- SKI (SKI proto-oncogene): 1p36 deletion syndrome (ORPHA:1606, occasional)
- SLC35A2 (solute carrier family 35 member A2): SLC35A2-CDG (ORPHA:356961, frequent)
- SLC46A1 (solute carrier family 46 member 1): Hereditary folate malabsorption (ORPHA:90045, very frequent)
- SPEN (spen family transcriptional repressor): 1p36 deletion syndrome (ORPHA:1606, occasional)
- TLR2 (toll like receptor 2): leprosy (OMIM:246300)
- TMC6 (transmembrane channel like 6): Inherited epidermodysplasia verruciformis (ORPHA:302, very frequent)
- TMC8 (transmembrane channel like 8): Inherited epidermodysplasia verruciformis (ORPHA:302, very frequent)
- TRAF3IP2 (TRAF3 interacting protein 2): Chronic mucocutaneous candidiasis (ORPHA:1334, very frequent)
- UBE4B (ubiquitination factor E4B): 1p36 deletion syndrome (ORPHA:1606, occasional)
